GSTA2 (Homo sapiens): relations recorded in curated interaction databases

GSTA2 interacts with ATG4C (IntAct/BioGRID) [PMID 28514442, 33961781]; EYA4 (IntAct) [PMID 9814969]; GIN1 (BioGRID) [PMID 33961781]; GSTA1 (BioGRID/HPRD) [PMID 1530570, 33961781]; GSTA3 (IntAct/BioGRID) [PMID 26186194, 28514442, 33961781]; GSTA4 (IntAct/BioGRID) [PMID 25416956, 25910212, 26186194, 28514442, 31515488, 32296183 and 1 more]; GSTA5 (IntAct/BioGRID) [PMID 26186194, 28514442, 32296183, 33961781]; NUSAP1 (IntAct/BioGRID) [PMID 26186194, 28514442]; STEEP1 (BioGRID) [PMID 33961781]; ZRANB1 (BioGRID) [PMID 35944360].